Organism: Homo sapiens
Source: HGNC gene groups

Members (4):
ROBO2, ROBO1, ROBO4, ROBO3

Gene group: Roundabout guidance receptor family (ROBO)
Named after the Drosophila roundabout mutant phenotype, in which many more axons reach the midline and cross it abnormally following a circular trajectory, the family of four mammalian roundabout guidance receptors (ROBOs) have a conserved role in axon guidance. ROBOs are single-pass transmembrane receptors belonging to a subfamily of the immunoglobulin (Ig) superfamily proteins and typically act as receptors for the Slit family of guidance ligands. ROBO3 does not bind SLITs with high affinity due to specific alterations in its first immunoglobulin domain but still plays a role in axon guidance through interaction with the ligand NELL2. References: PMID:40628293.
Identifier: HGNC group 3802
